Organism: Mus musculus
Source: MSigDB 2026.2.Mm, GO biological process

Members (5):
- Src (src proto-oncogene, non-receptor tyrosine kinase)
- Trerf1 (transcriptional regulating factor 1)
- Acod1 (aconitate decarboxylase 1)
- Vps54 (VPS54 GARP complex subunit)
- Sox10 (SRY (sex determining region Y)-box 10)

Gene list: GOBP_CELLULAR_RESPONSE_TO_PROGESTERONE_STIMULUS
cellular response to progesterone stimulus
Exact source: GO:0071393
